negative regulation of protein neddylation (GO:2000435)
Mus musculus, miEAA, GO Annotations indirect mature

microRNAs (6):
mmu-miR-3069-5p, mmu-miR-3089-5p, mmu-miR-484, mmu-miR-5134-5p, mmu-miR-544-3p, mmu-miR-615-5p
